# digestive tract morphogenesis

Organism: Macaca mulatta
Source: Gene Ontology annotations
Aspect: biological process
Evidence codes: IEA electronic annotation

The process in which the anatomical structures of the digestive tract are generated and organized. The digestive tract is the anatomical structure through which food passes and is processed.

Genes annotated directly: involved in, IEA (5):
NPR2 SFRP5 STRA6 AGR2 EPHB3

Further genes annotated to more specific terms (9):
- DACT1 (dishevelled binding antagonist of beta catenin 1)
- FOXF1 (forkhead box F1)
- ID2 (inhibitor of DNA binding 2)
- NIPBL (NIPBL cohesin loading factor)
- PDGFRA (platelet derived growth factor receptor alpha)
- SIX2 (SIX homeobox 2)
- SOX11 (SRY-box transcription factor 11)
- SOX17 (SRY-box transcription factor 17)
- WNT11 (Wnt family member 11)

Identifier: GO:0048546
Synonyms: alimentary canal morphogenesis; digestive tube morphogenesis; gastrointestinal tract morphogenesis
Parent terms: is a tube morphogenesis; part of digestive tract development
Child terms with annotated genes: hindgut morphogenesis (1); cloaca development (1); embryonic digestive tract morphogenesis (6); ectodermal digestive tract morphogenesis (1); endodermal digestive tract morphogenesis (2)
